Organism: Mus musculus
Source: miEAA, NPInter mature

microRNAs (2):
- mmu-miR-582-5p
- mmu-miR-665-3p

microRNA set: NONMMUG005018
